Organism: Homo sapiens
Source: Human Reference Atlas ASCT+B tables
Organ: thymus
References: https://doi.org/10.1126/science.aay3224; Pearse G. Normal structure, function and histology of the thymus. Toxicol Pathol. 2006;34(5):504-14. doi: 10.1080/01926230600865549. PMID: 17067941.; https://doi.org/10.1080/01926230600865549

Gene markers (10):
- NTS (neurotensin)
- CAVIN2 (caveolae associated protein 2)
- TFPI (tissue factor pathway inhibitor)
- MMRN1 (multimerin 1)
- PROX1 (prospero homeobox 1)
- FABP5 (fatty acid binding protein 5)
- NUPR1 (nuclear protein 1, transcriptional regulator)
- CCL21 (C-C motif chemokine ligand 21)
- TFF3 (trefoil factor 3)
- LAPTM5 (lysosomal protein transmembrane 5)

Protein markers (2):
- lyve-1+
- prox-1+

Cell type: lymphatic endothelial cell, thymus
Located in: efferent lymphatic
